Gene list: Hemorrhage in early pregnancy
Species: Homo sapiens
Database: Enrichr library PheWeb 2019
Set type: genes mapped to variants associated with a trait
Resource: http://pheweb.sph.umich.edu/

Genes (26):
FAM135B, PLEKHM2, MYH4, CXCL13, ARHGAP44, MAL2, ENSG00000196826, NMD3, RAB6C, SPTSSB, SPHKAP, VDAC1, BNC1, TTC7A, SLC39A10, OLFM4, PTGFRN, MYH3, WDR20, RP11-761B3.1, SEMA6A, SEC23A, PARP11, CRIM1, STPG4,
EDEM1
